microRNA set: GO0005315 inorganic phosphate transmembrane transporter activity
Species: Homo sapiens
Database: miEAA, miRWalk GO mature

microRNAs (7):
- hsa-miR-335-5p
- hsa-let-7d-5p
- hsa-miR-92a-3p
- hsa-miR-98-5p
- hsa-let-7a-5p
- hsa-miR-877-3p
- hsa-miR-196a-5p
